thyrotropin-releasing hormone activity
Xenopus tropicalis, Gene Ontology annotations

The action characteristic of thyrotropin-releasing hormone (TRH), a hormone released by the mammalian hypothalamus into the hypophyseal-portal circulation in response to neural and/or chemical stimuli. Upon receptor binding, TRH increases the secretion of thyroid-stimulating hormone by the anterior pituitary.

Identifier: GO:0008437
Synonyms: thyrotropin releasing hormone activity; TRH activity
Parent terms: is a hormone activity
Aspect: molecular function
Evidence codes: IBA biological aspect of ancestor; IEA electronic annotation

Genes annotated directly (1):
- trh (thyrotropin-releasing hormone): enables, IEA; IBA
